Organism: Sus scrofa
Source: Gene Ontology annotations
Aspect: biological process
Evidence codes: IEA electronic annotation

Genes annotated directly (1):
- CHRNA7 (cholinergic receptor nicotinic alpha 7 subunit): involved in, IEA

Further genes annotated to more specific terms (9):
CDC42, CTNND2, DOCK10, EPHB1, EPHB3, SHANK1, TREM2, WNT7A, ZNF365

GO term: dendritic spine organization
A process that is carried out at the cellular level which results in the assembly, arrangement of constituent parts, or disassembly of a dendritic spine. A dendritic spine is a specialized protrusion from a neuronal dendrite and is involved in synaptic transmission.
Identifier: GO:0097061
Synonyms: dendritic spine organisation
Parent terms: is a postsynapse organization; is a neuron projection organization
Child terms with annotated genes: dendritic spine morphogenesis (8); dendritic spine maintenance (1)
